Organism: Homo sapiens
Source: Enrichr library Tissue Protein Expression from ProteomicsDB
Set type: proteins with high abundance in a cell line or tissue by mass spectrometry
Resource: https://www.proteomicsdb.org/

Genes (301):
ANKRD13C, SESN3, HAUS2, RASD1, TNFSF10, TSHZ2, GGTLC1, GJA8, RXRA, ZSWIM2, SS18L1, OSBPL6, LRRN3, ZSWIM4, KCTD6, S1PR3, SIAH2, CNKSR1, RNF4, TMEM138, WDFY2, CPEB1, ZNF507, LENG9, BTBD17,
DDIT4, KLHL30, NUPR1, UGCG, HTR1D, DLEC1, C1QL1, ZHX3, TMEM18, CACNB3, CEBPA, PHOSPHO1, GNA12, SLC12A1, LOXL1, HACD1, PAQR4, CCDC110, SFTPD, AREG, METTL25B, CFAP418, PRRG4, FASTK, SVOP,
CECR2, ORMDL1, STRC, SIGLEC12, ANKRD46, FOXS1, TUT4, OSMR, NPR2, FBXO17, NHS, PPP1R16A, FBXO38, TYW5, TNNI2, AMN, ELOVL2, GPN2, ZNF100, KLHL12, CIBAR1, MT1M, CACNA2D4, CFAP141, HPN,
UBTD2, TGFA, SYT13, SLC15A3, NLRP14, FAM218A, SYCE1, GJA9, USP18, FOXP4, RASSF7, FBXO16, SEC14L3, ABCC13, SYT7, ERV3-1, PLA2G4B, CDK15, LRRC3, SETD9, IRF7, CA11, FBXO42, BOD1, MYO3A,
SIVA1, HNF1B, SPO11, SLC26A7, INHBA, AMPH, RPL3L, DNAAF9, SH3TC2, MICB, ZNF235, FGF5, CERK, C1orf52, NANOS1, MAGEB6, FAM9B, KLHL3, BTN3A2, SFT2D1, RAG1, RAB42, SLC39A3, DEF8, CPA6,
GFRA1, CIITA, APCDD1L, KBTBD8, GCNT1, TRIM69, RELB, IFNA2, SLC39A5, GSC2, COXFA4L2, PPP2R5B, TMEM14A, SLCO4A1, CLEC4E, ALKBH3, ABITRAM, MXD3, ANP32D, ZDHHC16, GRHL3, JSRP1, SPHK1, ZBTB17, KL,
ZNF556, SPTLC3, KDM4A, SLITRK6, AKAP4, VSTM2L, XAF1, CFAP157, PCDH17, FOSL1, RAD54B, TMEM44, OR51V1, BOLL, EFNA5, RIPK4, LAPTM4B, HECW2, LRP5, CCL17, CENPW, PIGM, SUFU, TUFT1, EDNRB,
XKR3, ROR1, DGAT2, THAP9, TLE1, IER5, PIP5K1A, LIPG, CNTN6, TIFA, PAX8, EPSTI1, ZBTB49, PKD1L2, ALS2, KCNA7, TTL, LIN37, CENPK, TSPYL6, CCDC54, ACTL8, LGI2, ZNF343, PPARGC1B,
IFI27, CDC45, PREX2, CAGE1, ANKRD39, SEMA3F, OR5AU1, HEPHL1, SULF2, TMTC2, ALAS2, TLR1, NOS2, FAM181B, CFAP100, MT1A, EXOC3L2, RAB11FIP3, ADAM8, STC2, DSCC1, TMCC1, EIF5A2, HERPUD2, RTL8A,
NOTCH3, RINL, MAML2, PXDC1, OIP5, ADAMTS20, RUSC1, GALNT14, FAM187A, GNB5, TPST1, GABRB1, FNDC11, TFPI2, RORB, GLDN, ZDHHC9, OR8J3, PRDM15, ZNF217, CLIP3, TRAF5, PPP1R42, IDI2-AS1, SGO2,
CDYL, LRRC56, SH3YL1, ZNF679, RFLNA, PTPRQ, PCDHA8, TRPA1, SLC26A9, FHL5, HCN2, ZAN, GUCY1B2, HILPDA, SHANK2, MZT2B, LMTK1, SMOX, DENND5A, RTN4RL1, SLC29A4, ARB2BP, ERRFI1, PNLIPRP1, HDC,
MEX3D, ARL4C, RGS8, RBM43, BPIFB4, TPST2, DENND2C, FKBPL, E2F3, ZNF512B, FBXL3, LIN52, MT1E, TMEM183BP, LRP12, AEBP2, RPUSD1, EEF1AKMT1, CEP120, TNFRSF12A, CCNE1, SCT, ZNF436, EPHB1, RASGRF1,
WDSUB1

Set: RXF-393 cell
